# Mulibrey nanism

Organism: Homo sapiens
Source: Enrichr library Jensen DISEASES
Set type: genes associated with a disease
Resource: http://diseases.jensenlab.org/

Genes (12):
- BBOX1 (gamma-butyrobetaine hydroxylase 1)
- OBSL1 (obscurin like cytoskeletal adaptor 1)
- PEX1 (peroxisomal biogenesis factor 1)
- PEX7 (peroxisomal biogenesis factor 7)
- SKA2 (spindle and kinetochore associated complex subunit 2)
- SPOP (speckle type BTB/POZ protein)
- TRAF4 (TNF receptor associated factor 4)
- TRAF5 (TNF receptor associated factor 5)
- TRAT1 (T cell receptor associated transmembrane adaptor 1)
- TRIM17 (tripartite motif containing 17)
- TRIM37 (tripartite motif containing 37)
- USP7 (ubiquitin specific peptidase 7)
